# CUCCUUG

Organism: Sus scrofa
Source: miEAA, miRBase Seed family mature

microRNAs (1):
ssc-miR-7144-3p
